GO term: alpha-1,4-mannosyltransferase activity
Species: Candida parapsilosis CDC317
Database: Gene Ontology annotations
Description: Catalysis of the transfer of a mannose residue to an oligosaccharide, forming an alpha-(1->4) linkage.
Identifier: GO:0051751
Parent terms: is a mannosyltransferase activity
Aspect: molecular function
Evidence codes: IEA electronic annotation

Genes annotated directly (1):
- CPAR2_400660 (glycosylphosphatidylinositol-alpha 1,4 mannosyltransferase I): enables, IEA
